Mucosal Type Mast cell - Respiratory System
Homo sapiens, Enrichr library HuBMAP ASCTplusB augmented 2022

Set type: marker genes of a cell type
Resource: https://hubmapconsortium.github.io/ccf-asct-reporter/

Genes (101):
- IGLL5 (immunoglobulin lambda like polypeptide 5)
- TPSAB1 (tryptase alpha/beta 1)
- CPA3 (carboxypeptidase A3)
- HLA-DRA (major histocompatibility complex, class II, DR alpha)
- PEBP4 (phosphatidylethanolamine binding protein 4)
- CXCL9 (C-X-C motif chemokine ligand 9)
- IGHA1 (immunoglobulin heavy constant alpha 1)
- CCL18 (C-C motif chemokine ligand 18)
- CD300A (CD300a molecule)
- CCL14 (C-C motif chemokine ligand 14)
- CD1C (CD1c molecule)
- IGLV2-8 (immunoglobulin lambda variable 2-8)
- HPGDS (hematopoietic prostaglandin D synthase)
- FCER1A (Fc epsilon receptor Ia)
- COX4I2 (cytochrome c oxidase subunit 4I2)
- MS4A7 (membrane spanning 4-domains A7)
- IGHG2 (immunoglobulin heavy constant gamma 2 (G2m marker))
- CLEC10A (C-type lectin domain containing 10A)
- MNDA (myeloid cell nuclear differentiation antigen)
- IGLV6-57 (immunoglobulin lambda variable 6-57)
- IGHV3-21 (immunoglobulin heavy variable 3-21)
- IGLC3 (immunoglobulin lambda constant 3 (Kern-Oz+ marker))
- COL6A5 (collagen type VI alpha 5 chain)
- AIF1 (allograft inflammatory factor 1)
- TPSB2 (tryptase beta 2)
- MRC1 (mannose receptor C-type 1)
- IGHM (immunoglobulin heavy constant mu)
- WDFY4 (WDFY family member 4)
- IGLC1 (immunoglobulin lambda constant 1)
- A2M (alpha-2-macroglobulin)
- CD300C (CD300c molecule)
- IGKV3-20 (immunoglobulin kappa variable 3-20)
- TLR8 (toll like receptor 8)
- LY86 (lymphocyte antigen 86)
- SFTPC (surfactant protein C)
- IGHG1 (immunoglobulin heavy constant gamma 1 (G1m marker))
- SIGLEC1 (sialic acid binding Ig like lectin 1)
- SFTPD (surfactant protein D)
- SIGLEC6 (sialic acid binding Ig like lectin 6)
- C7 (complement C7)
- NCF4 (neutrophil cytosolic factor 4)
- FMO2 (flavin containing dimethylaniline monoxygenase 2)
- SFTPA1 (surfactant protein A1)
- CCL19 (C-C motif chemokine ligand 19)
- IGKV4-1 (immunoglobulin kappa variable 4-1)
- IGLC2 (immunoglobulin lambda constant 2)
- IGHG3 (immunoglobulin heavy constant gamma 3 (G3m marker))
- CCL21 (C-C motif chemokine ligand 21)
- TPSD1 (tryptase delta 1)
- FOLR2 (folate receptor beta)
- FGR (FGR proto-oncogene, Src family tyrosine kinase)
- CD300LF (CD300 molecule like family member f)
- ARHGEF15 (Rho guanine nucleotide exchange factor 15)
- SFTPB (surfactant protein B)
- FHL5 (four and a half LIM domains 5)
- KIT (KIT proto-oncogene, receptor tyrosine kinase)
- C1QA (complement C1q A chain)
- C1QB (complement C1q B chain)
- TREM2 (triggering receptor expressed on myeloid cells 2)
- SPARCL1 (SPARC like 1)
- TMEM273 (transmembrane protein 273)
- CD86 (CD86 molecule)
- JCHAIN (joining chain of multimeric IgA and IgM)
- LYVE1 (lymphatic vessel endothelial hyaluronan receptor 1)
- HCK (HCK proto-oncogene, Src family tyrosine kinase)
- VWF (von Willebrand factor)
- IGHV3-7 (immunoglobulin heavy variable 3-7)
- IGLV2-14 (immunoglobulin lambda variable 2-14)
- C1QC (complement C1q C chain)
- IGKC (immunoglobulin kappa constant)
- IGLV2-11 (immunoglobulin lambda variable 2-11)
- GIMAP8 (GTPase, IMAP family member 8)
- IGLV2-23 (immunoglobulin lambda variable 2-23)
- IGHV3-23 (immunoglobulin heavy variable 3-23)
- CD93 (CD93 molecule)
- SFTPA2 (surfactant protein A2)
- AQP9 (aquaporin 9)
- MPEG1 (macrophage expressed 1)
- MARCO (macrophage receptor with collagenous structure)
- TYROBP (transmembrane immune signaling adaptor TYROBP)
- CCL13 (C-C motif chemokine ligand 13)
- CSF2RB (colony stimulating factor 2 receptor subunit beta)
- RNASE6 (ribonuclease A family member 6)
- CTSG (cathepsin G)
- FPR3 (formyl peptide receptor 3)
- HK3 (hexokinase 3)
- FCGR3A (Fc gamma receptor IIIa)
- SIGLEC7 (sialic acid binding Ig like lectin 7)
- CD34 (CD34 molecule)
- PLVAP (plasmalemma vesicle associated protein)
- MS4A4A (membrane spanning 4-domains A4A)
- LILRB2 (leukocyte immunoglobulin like receptor B2)
- IGHA2 (immunoglobulin heavy constant alpha 2 (A2m marker))
- ADORA3 (adenosine A3 receptor)
- ACKR1 (atypical chemokine receptor 1 (Duffy blood group))
- CLEC5A (C-type lectin domain containing 5A)
- VSIG4 (V-set and immunoglobulin domain containing 4)
- IGHG4 (immunoglobulin heavy constant gamma 4 (G4m marker))
- RAMP3 (receptor activity modifying protein 3)
- NCF1C (neutrophil cytosolic factor 1C (pseudogene))
- SPI1 (Spi-1 proto-oncogene)
